Organism: Homo sapiens
Source: Harmonizome dataset GO Biological Process Annotations 2023
Set type: biological process
Association: gene-biological process associations from curated gene annotations
Measurement: association by literature curation

Genes (15):
- ADIPOQ (adiponectin, C1Q and collagen domain containing)
- KCTD7 (potassium channel tetramerization domain containing 7)
- KMT2A (lysine methyltransferase 2A)
- NR1H3 (nuclear receptor subfamily 1 group H member 3)
- PDZK1 (PDZ domain containing 1)
- PON1 (paraoxonase 1)
- PPARD (peroxisome proliferator activated receptor delta)
- PPARGC1A (PPARG coactivator 1 alpha)
- RXRA (retinoid X receptor alpha)
- SGK1 (serum/glucocorticoid regulated kinase 1)
- SGK2 (serum/glucocorticoid regulated kinase 2)
- STK39 (serine/threonine kinase 39)
- SYNGR3 (synaptogyrin 3)
- TRPC6 (transient receptor potential cation channel subfamily C member 6)
- WNK3 (WNK lysine deficient protein kinase 3)

Gene set: positive regulation of transporter activity
Any process that activates or increases the activity of a transporter. (Gene Ontology, GO_0032411)
Link: http://amigo.geneontology.org/amigo/term/GO_0032411
